GO term: regulation of secretion by cell
Species: Gallus gallus
Database: Gene Ontology annotations
Description: Any process that modulates the frequency, rate or extent of secretion by cell.
Identifier: GO:1903530
Synonyms: regulation of cellular secretion
Parent terms: is a regulation of cellular process; is a regulation of secretion
Regulates: regulates secretion by cell
Child terms with annotated genes: regulation of extracellular matrix constituent secretion (3); regulation of glutamate secretion (3); regulation of exocytosis (81); regulation of prostaglandin secretion (4); regulation of hormone secretion (105); regulation of neurotransmitter secretion (34); regulation of catecholamine secretion (8); regulation of protein secretion (104); negative regulation of secretion by cell (50); positive regulation of secretion by cell (115)
Aspect: biological process
Evidence codes: IEA electronic annotation

Genes annotated directly: involved in, IEA (4):
- DRD2 (dopamine receptor D2)
- DRD3 (dopamine receptor D3)
- PARK2 (parkin RBR E3 ubiquitin protein ligase)
- RAPGEF4 (Rap guanine nucleotide exchange factor 4)

Further genes annotated to more specific terms (231):
FOXO1, HGS, RIMS3, VPS18, CHGA, VAMP3, SYK, CACNG4, ADCY8, STAM, PRKCB, SV2B, CAPN10, RBP4, SYT4, CRY2, CADPS, A0A8V0XY91, INHA, GAL, GNAZ, TMEM181, HYAL3, INHBB, GPR158,
RAB33B, TGFBR2, CHD7, NR3C1, SYT13, FUT10, MCTP2, CRHBP, SLC2A2, KCNK16, PNKD, LRRC8A, LRRK2, GPER1, CARTPT, CACNB4, MCTP1, ABCC8, TMED10, SDC1, KRT40, SYT6, CLOCK, FAM3D, ERP29,
DOC2B, FRMD4A, ABCG1, VPS4B, A0A8V0X7R9, HTR1A, ANXA1, RAB28, C2CD2L, FBXO45, GRIN2B, DRD4, FUT11, SEPTIN4, TRPM5, SSTR5, SYTL4, AACS, SEPTIN2L, GCK, NR1D1, IL6, CASK, LEP, STXBP4,
PASK, CRHR1, PTPN23, SNF8, SYT7, GOLPH3L, C12orf4, WLS, STXBP5L, VPS35, RPH3A, ADRA2A, TGFB2, TM7SF3, ARF6, FGG, DVL1, RIMS2, SERGEF, HTR1F, RAB11FIP1, GJA1, SLC38A2, NKX3-1, GCG,
NMB, SNX4, BMP4, DNM1L, SCG5, SYT8, RPH3AL, GDF9, CACNA1S, RFX6, CSPG5, KCNK9, SPP1, EDN3, SELENOT, SOX11, RAB21, TNFRSF11A, CD2AP, FGR, FSHR, MTNR1B, GHRL, LOC121110414, GNRH1,
VPS4A, SNCA, FGB, ATP13A2, PREPL, TGFB3, RIMS4, CBARP, CCN3, HADH, RAB11FIP3, A0A8V1AB59, KLF7, ITGB2, SYT15, NOTCH1, FFAR4, REST, LAMP1, CPLX1, A0A8V0ZHM1, MCU, FBXL20, GRP, SYT17,
VIP, RHBDF2, CD200, SYT10, SYT9, UNC13D, A0A8V0ZSH6, GPRC6A, EXPH5, RIMS1, PRL, CACNA1F, CHMP2A, TPCN2, TNFSF11, MYH10, SIRT4, SRRM3, STX1A, RAB3A, ADCY5, RALA, CACNA1G, RAC1, CYP19A1,
INHBA, SYT11, TLR4, MIF, SYT1, ISL1, ADAM9, SLC4A8, RAB7A, BRSK1, LOC107051846, PICK1, G6PC2, NOS2, CADPS2, ANKRD1, P3H1, RIC1, C1QTNF3, HNF4A, ATP9A, GIP, RAP1B, FES, SV2C,
ADCYAP1, BMP2, PLA2G10, KCNJ11, AP1G1, EFNA5, INFG, NEUROD1, SDC4, TGFB1, STXBP1, DNAJC1, NPVF, TCF7L2, NR1H3, CHRNA6, C1QTNF1, NCKAP1L, CACNA2D1, BMP7, MLXIPL, IGF1, RAB37, DTNBP1, RHBDF1,
A0A8V0YJ50, HCRT, RSAD2, SDCBP, MC5R, PPID
